Organism: Rattus norvegicus
Source: Alliance of Genome Resources disease annotations
Evidence codes: IEA electronic annotation; IEP expression pattern

Associated genes (7):
- Atxn3 (ataxin 3): implicated via orthology, IEA based on ATXN3 (Hsa), Atxn3 (Mmu), atx-3 (Cel); IEA based on ATXN3 (Hsa) | marker via orthology, IEA based on ATXN3 (Hsa)
- Becn1 (beclin 1): marker via orthology, IEA based on BECN1 (Hsa)
- Gfpt1 (glutamine fructose-6-phosphate transaminase 1): implicated via orthology, IEA based on gfat-1 (Cel)
- Gfpt2 (glutamine-fructose-6-phosphate transaminase 2): implicated via orthology, IEA based on gfat-1 (Cel)
- S100b (S100 calcium binding protein B): marker via orthology, IEA based on S100B (Hsa)
- Slc18a2 (solute carrier family 18 member A2): marker, IEP PMID:18385100
- Th (tyrosine hydroxylase): marker, IEP PMID:18385100

Disease: Machado-Joseph disease
An autosomal dominant cerebellar ataxia that is characterized by slow degeneration of the hindbrain and has material basis in expansion of CAG triplet repeats (glutamine) in the ATXN3 gene.
Identifier: DOID:1440
Synonyms: autosomal dominant striatonigral degeneration; Azorean ataxia; Azorean disease; Azorean Neurologic Disease; Joseph Azorean Disease; Joseph Disease
Parent terms: is a autosomal dominant cerebellar ataxia
